Organism: Sus scrofa
Source: Gene Ontology annotations
Aspect: biological process
Evidence codes: IEA electronic annotation

Genes annotated directly (3):
- C5H12orf57 (chromosome 5 C12orf57 homolog): involved in, IEA
- PAFAH1B1 (platelet activating factor acetylhydrolase 1b regulatory subunit 1): involved in, IEA
- SZT2 (SZT2 subunit of KICSTOR complex): involved in, IEA

GO term: corpus callosum morphogenesis
The process in which the anatomical structures of the corpus callosum are generated and organized. The corpus callosum is a thick bundle of nerve fibers comprising a commissural plate connecting the two cerebral hemispheres. It consists of contralateral axon projections that provides communications between the right and left cerebral hemispheres.
Identifier: GO:0021540
Parent terms: is a central nervous system projection neuron axonogenesis; part of corpus callosum development
